Bovine coronavirus strain L9: curated Gene Ontology annotations
Source: UniProt-GOA
Evidence codes: ISS sequence or structural similarity

sialate O-acetylesterase activity (molecular function, GO:0001681)
- HE (Hemagglutinin-esterase): enables, ISS
